Gene set: tyrobp
Organism: Homo sapiens
Source: Harmonizome dataset GeneRIF Biological Term Annotations
Set type: biological term
Association: gene-biological term associations from literature-supported statements describing functions of genes
Measurement: association by literature curation
TYRO protein tyrosine kinase binding protein. This gene encodes a transmembrane signaling polypeptide which contains an immunoreceptor tyrosine-based activation motif (ITAM) in its cytoplasmic domain. The encoded protein may associate with the killer-cell inhibitory receptor (KIR) family of membrane glycoproteins and may act as an activating signal transduction element. This protein may bind zeta-chain (TCR) associated protein kinase 70kDa (ZAP-70) and spleen tyrosine kinase (SYK) and play a role in signal transduction, bone modeling, brain myelination, and inflammation. Mutations within this gene have been associated with polycystic lipomembranous osteodysplasia with sclerosing leukoencephalopathy (PLOSL), also known as Nasu-Hakola disease. Its putative receptor, triggering receptor expressed on myeloid cells 2 (TREM2), also causes PLOSL. Multiple alternative transcript variants encoding distinct isoforms have been identified for this gene. [provided by RefSeq, Mar 2010] (NCBI Entrez Gene Database, 7305)

Genes (2):
- TREM2 (triggering receptor expressed on myeloid cells 2)
- TYROBP (transmembrane immune signaling adaptor TYROBP)
